Organism: Homo sapiens
Source: Gene Ontology annotations
Aspect: molecular function
Evidence codes: IPI physical interaction

Genes annotated directly (1):
- TRAF3IP3 (TRAF3 interacting protein 3): enables, IPI with MAVS (has input MAVS) PMID:31390091

GO term: zf-TRAF domain binding
Binding to a TRAF-type zinc finger domain of a protein.
Identifier: GO:0044198
Synonyms: TRAF-type zinc finger domain binding; zinc finger TRAF-type domain binding; zinc-finger-TRAF domain binding
Parent terms: is a protein domain specific binding
